Organism: Gallus gallus
Source: Gene Ontology annotations
Aspect: biological process
Evidence codes: IEA electronic annotation

Genes annotated directly (1):
- AQP1 (aquaporin 1): involved in, IEA

GO term: cerebrospinal fluid secretion
The regulated release of cerebrospinal fluid (CSF) from the choroid plexus of the lateral, third and fourth ventricles. The cerebrospinal fluid is a clear liquid that located within the ventricles, spinal canal, and subarachnoid spaces.
Identifier: GO:0033326
Synonyms: CSF secretion
Parent terms: is a body fluid secretion; is a secretion by tissue
